Disease: isolated microphthalmia 8
Species: Rattus norvegicus
Database: Rat Genome Database disease ontology annotations
Description: An isolated microphthalmia characterized by bilateral severe microphthalmia autosomal recessive inheritance of that has material basis in homozygous mutation in the ALDH1A3 gene on chromosome 15q26.
Identifier: DOID:0060841
Synonyms: ALDH1A3-related condition; MCOP8
Parent terms: is a autosomal recessive disease; is a isolated microphthalmia
Evidence codes: ISO sequence orthology

Genes annotated directly (1):
- Aldh1a3 (aldehyde dehydrogenase 1 family, member A3): ISO from OMIM; ISO from ClinVar PMID:25741868
